Organism: Homo sapiens
Source: miEAA, GO Annotations indirect mature

microRNAs (2):
hsa-miR-218-5p hsa-miR-34a-5p

microRNA set: positive regulation of transcription factor catabolic process (GO:1901485)
